GO term: clathrin-sculpted vesicle
Species: Mus musculus
Database: Gene Ontology annotations
Description: A clathrin-sculpted lipid bilayer membrane-enclosed vesicle after clathrin release.
Identifier: GO:0060198
Synonyms: clathrin sculpted vesicle
Parent terms: is a clathrin-coated vesicle
Child terms with annotated genes: clathrin-sculpted glutamate transport vesicle (7); clathrin-sculpted gamma-aminobutyric acid transport vesicle (2)
Aspect: cellular component
Evidence codes: IDA direct assay

Genes annotated directly (3):
- Dtnbp1 (dystrobrevin binding protein 1): is active in, IDA PMID:19010779
- Slc30a3 (solute carrier family 30 (zinc transporter), member 3): is active in, IDA PMID:19010779
- Pi4k2a (phosphatidylinositol 4-kinase type 2 alpha): is active in, IDA PMID:19010779

Further genes annotated to more specific terms (9):
- Syp (synaptophysin)
- Slc17a8 (solute carrier family 17 (sodium-dependent inorganic phosphate cotransporter), member 8)
- Syn1 (synapsin I)
- Vamp2 (vesicle-associated membrane protein 2)
- Gad1 (glutamate decarboxylase 1)
- Rab3a (RAB3A, member RAS oncogene family)
- Otof (otoferlin)
- Dnajc5 (DnaJ heat shock protein family (Hsp40) member C5)
- Gad2 (glutamic acid decarboxylase 2)
